Set: stx5
Organism: Homo sapiens
Source: Harmonizome dataset GeneRIF Biological Term Annotations
Set type: biological term
Association: gene-biological term associations from literature-supported statements describing functions of genes
Measurement: association by literature curation
syntaxin 5. This gene encodes a member of the syntaxin or t-SNARE (target-SNAP receptor) family. These proteins are found on cell membranes and serve as the targets for v-SNAREs (vesicle-SNAP receptors), permitting specific synaptic vesicle docking and fusion. The encoded protein regulates endoplasmic reticulum to Golgi transport and plays a critical role in autophagy. Autoantibodies targeting the encoded protein may be a diagnostic marker for endometriosis. Alternatively spliced transcript variants encoding multiple isoforms have been observed for this gene. [provided by RefSeq, Sep 2011] (NCBI Entrez Gene Database, 6811)

Genes (2):
STX5, VLDLR
